adenylate cyclase inhibiting G protein-coupled glutamate receptor activity
Xenopus tropicalis, Gene Ontology annotations

Combining with glutamate and transmitting the signal across the membrane by activating the alpha-subunit of an associated heterotrimeric G-protein complex to inhibit downstream adenylate cyclase activity.

Identifier: GO:0001640
Synonyms: adenylyl cyclase inhibiting metabotropic glutamate receptor activity
Parent terms: is a G protein-coupled glutamate receptor activity
Child terms with annotated genes: group II metabotropic glutamate receptor activity (1); group III metabotropic glutamate receptor activity (2)
Aspect: molecular function
Evidence codes: IBA biological aspect of ancestor

Genes annotated directly: enables, IBA (4):
grm8l grm1 grm4 grm5

Further genes annotated to more specific terms (3):
grm3 grm7 grm8
